Organism: Arabidopsis thaliana
Source: Gene Ontology annotations
Aspect: biological process
Evidence codes: IBA biological aspect of ancestor; IEP expression pattern; IMP mutant phenotype

Genes annotated directly (7):
- AGL42 (AGAMOUS-like 42): acts upstream of or within, IMP PMID:21689171
- AT4G18425 (transmembrane protein, putative (DUF679)): involved in, IEP PMID:20712629
- AT5G11400 (Protein kinase superfamily protein): involved in, IBA
- AT5G11410 (Protein kinase superfamily protein): involved in, IBA
- CST (Protein kinase superfamily protein): acts upstream of or within, IMP PMID:21628627 | involved in, IBA
- DMP2 (transmembrane protein, putative (DUF679 domain membrane protein 2)): involved in, IEP PMID:20712629
- DMP7 (transmembrane protein, putative (DUF679 domain membrane protein 7)): involved in, IEP PMID:20712629

Further genes annotated to more specific terms (34):
EDS1 ATH1 AT3G56350 SAG101 MKK5 MKK4 BOP2 BOP1 HAE QRT2 IDL4 ADPG1 AGD5 IDL5 IDA ARP7 AT2G44010 AGL15 ARF2 sks16 AT1G64405 DOF4.7 SERK1 AT3G53040 PGAZAT
AT5G50540 AT3G14380 IDL2 PAD4 IDL3 IDL1 AT5G05300 EDS16 HSL2

GO term: abscission
The controlled shedding of a body part.
Identifier: GO:0009838
Parent terms: is a developmental process; part of multicellular organism development
Child terms with annotated genes: cell wall modification involved in abscission (3); floral organ abscission (27); leaf abscission (8); fruit abscission (1)
